adult antennal lobe projection neuron DM3 adPN
Drosophila melanogaster, Alliance of Genome Resources curated wild-type expression

Adult uniglomerular antennal lobe projection neuron from the ad neuroblast lineage with dendrites that mainly innervate antennal lobe glomerulus DM3. It is born during the 19th division of neuroblast ALad1 during embryogenesis (Yu et al., 2010). There is one of these per hemisphere, it fasciculates with the medial antennal lobe tract and it is cholinergic (Bates et al., 2020).

Identifier: FBbt:00067017
Synonyms: DM3 adPN; DM3_adPN
Parent terms: is a persistent antennal lobe projection neuron; is a adult olfactory projection neuron; is a antennal lobe projection neuron to mushroom body; is a adult antennal lobe projection neuron to lateral horn; is a adult cholinergic neuron; is a adult uniglomerular antennal lobe projection neuron adPN

Genes expressed here (1):
- acj6 (abnormal chemosensory jump 6): (adult stage, in situ reporter) PMID:20808769
